Phenotype: seminiferous tubule
Species: Danio rerio
Database: ZFIN single-gene phenotypes, by affected structure or process
Description: Tubules formed by the seminiferous epithelium that contains spermatogenic cyst surrounded by somatic support cells, called Sertoli cells.  The lumen of he seminiferous tubules connects to the sperm or efferent duct.
Identifier: ZFA:0005879
Synonyms: seminiferous tubules
Parent terms: is a anatomical entity; is a multi-tissue structure; part of testis
Child terms with annotated genes: seminiferous epithelium (1); seminiferous tubule lumen (1)
Aspect: zebrafish anatomy

Genes whose perturbation gives this phenotype (8):
- ambra1b (autophagy and beclin 1 regulator 1b): (dilated) ambra1b<ia36/ia36> ZDB-PUB-230429-46; (spermatogonium hyperplastic) ambra1b<ia36/ia36> ZDB-PUB-230429-46
- amh (anti-Mullerian hormone): (decreased size) amh<b1375/b1375> (AB) ZDB-PUB-190811-4
- ddx4 (DEAD-box helicase 4): (germ line cell absent) ddx4<sa6158/sa6158> ZDB-PUB-140927-6
- epg5 (ectopic P-granules 5 autophagy tethering factor): (morphology) epg5<ia31/ia31> ZDB-PUB-190227-20
- fdx1b (ferredoxin 1b): (morphology) fdx1b<uob205/uob205> ZDB-PUB-190724-7
- prmt5 (protein arginine methyltransferase 5): (increased size) prmt5<ihb1994/ihb1994> (AB) ZDB-PUB-190920-3
- unm_zf3095: (decreased size) unm_zf3095<zf3095/zf3095> ZDB-PUB-181010-4; (disorganized) unm_zf3095<zf3095/zf3095> ZDB-PUB-181010-4; (cystic) unm_zf3095<zf3095/zf3095> ZDB-PUB-181010-4
- ythdc2 (YTH domain containing 2): (sperm absent) ythdc2<ug801/ug801> ZDB-PUB-220320-9

Further genes annotated to more specific terms (2):
gh1, myoc
